Disease: Arteriosclerosis Obliterans
Species: Homo sapiens
Database: DisGeNET, all sources
UMLS: C0003851
Class: Disease or Syndrome

Score below 0.1, mostly text-mined (49):
- HGF (hepatocyte growth factor)
- ADIPOQ (adiponectin, C1Q and collagen domain containing)
- MIR21 (microRNA 21)
- MIR210 (microRNA 210)
- ACTB (actin beta)
- AKT1 (AKT serine/threonine kinase 1)
- CLU (clusterin)
- CSF1 (colony stimulating factor 1)
- CSF3 (colony stimulating factor 3)
- F3 (coagulation factor III, tissue factor)
- GJA1 (gap junction protein alpha 1)
- HIF1A (hypoxia inducible factor 1 subunit alpha)
- HLA-DRB1 (major histocompatibility complex, class II, DR beta 1)
- HMGB1 (high mobility group box 1)
- HES1 (hes family bHLH transcription factor 1)
- IL1B (interleukin 1 beta)
- MCAM (melanoma cell adhesion molecule)
- MYD88 (MYD88 innate immune signal transduction adaptor)
- NOTCH1 (notch receptor 1)
- PIK3CA (phosphatidylinositol-4,5-bisphosphate 3-kinase catalytic subunit alpha)
- PIK3CB (phosphatidylinositol-4,5-bisphosphate 3-kinase catalytic subunit beta)
- PIK3CD (phosphatidylinositol-4,5-bisphosphate 3-kinase catalytic subunit delta)
- PIK3CG (phosphatidylinositol-4,5-bisphosphate 3-kinase catalytic subunit gamma)
- PLG (plasminogen)
- PODXL (podocalyxin like)
- RAC1 (Rac family small GTPase 1)
- CXCL12 (C-X-C motif chemokine ligand 12)
- SOAT1 (sterol O-acyltransferase 1)
- SRF (serum response factor)
- TAGLN (transgelin)
- TNF (tumor necrosis factor)
- TPM1 (tropomyosin 1)
- VEGFA (vascular endothelial growth factor A)
- GATD3 (glutamine amidotransferase class 1 domain containing 3)
- ROCK2 (Rho associated coiled-coil containing protein kinase 2)
- MFN2 (mitofusin 2)
- CARD8 (caspase recruitment domain family member 8)
- OLFM2 (olfactomedin 2)
- MIR126 (microRNA 126)
- MIR130A (microRNA 130a)
- MIR142 (microRNA 142)
- MIR22 (microRNA 22)
- MIR27B (microRNA 27b)
- MIR29A (microRNA 29a)
- MIR31 (microRNA 31)
- MIR1298 (microRNA 1298)
- MIR4284 (microRNA 4284)
- MIR4463 (microRNA 4463)
- GATD3B
